Organism: Homo sapiens
Source: Harmonizome dataset HMDB Metabolites of Enzymes
Set type: metabolite
Association: protein-metabolite associations by manual literature curation
Measurement: association by literature curation

Genes (34):
- APOA1 (apolipoprotein A1)
- APOA4 (apolipoprotein A4)
- APOA5 (apolipoprotein A5)
- APOB (apolipoprotein B)
- APOC3 (apolipoprotein C3)
- APOE (apolipoprotein E)
- CD36 (CD36 molecule (CD36 blood group))
- CEL (carboxyl ester lipase)
- CES1 (carboxylesterase 1)
- CETP (cholesteryl ester transfer protein)
- CPT1A (carnitine palmitoyltransferase 1A)
- CPT1B (carnitine palmitoyltransferase 1B)
- CPT2 (carnitine palmitoyltransferase 2)
- DGAT1 (diacylglycerol O-acyltransferase 1)
- DGAT2 (diacylglycerol O-acyltransferase 2)
- LIPA (lipase A, lysosomal acid type)
- LIPC (lipase C, hepatic type)
- LIPE (lipase E, hormone sensitive type)
- LIPF (lipase F, gastric type)
- LIPG (lipase G, endothelial type)
- LPL (lipoprotein lipase)
- MGLL (monoglyceride lipase)
- MOGAT1 (monoacylglycerol O-acyltransferase 1)
- MOGAT2 (monoacylglycerol O-acyltransferase 2)
- MOGAT3 (monoacylglycerol O-acyltransferase 3)
- MTTP (microsomal triglyceride transfer protein)
- P4HB (prolyl 4-hydroxylase subunit beta)
- PLB1 (phospholipase B1)
- PNLIP (pancreatic lipase)
- PNLIPRP1 (pancreatic lipase related protein 1)
- PNLIPRP2 (pancreatic lipase related protein 2 (gene/pseudogene))
- PNPLA3 (patatin like domain 3, 1-acylglycerol-3-phosphate O-acyltransferase)
- PNPLA4 (patatin like domain 4, phospholipase and triacylglycerol lipase)
- SLC27A1 (solute carrier family 27 member 1)

Gene list: TG(20:1(11Z)/18:1(9Z)/20:3n6)
Link: http://www.hmdb.ca/metabolites/HMDB50497
